decreased RNA level during glucose starvation
Schizosaccharomyces pombe, PomBase single-locus phenotype annotations

A cell phenotype in which the amount of RNA measured in a cell when the cell is subject to glucose starvation is lower than normal. Total RNA or a specific RNA may be affected.

Identifier: FYPO:0003032
Synonyms: decreased RNA level during cellular response to glucose starvation; decreased RNA level during glucose depletion; decreased RNA level during glucose deprivation; decreased transcript level during glucose starvation; reduced RNA level during glucose starvation
Parent terms: is a decreased RNA level

Genes whose perturbation gives this phenotype (8):
- cgs1 (cAMP-dependent protein kinase regulatory subunit Cgs1): cgs1delta (deletion, transcript expression level) PMID:11739717; cgs1-1 (unknown, Not assayed or wild type, reporter gene assay) PMID:7862141
- nrd1 (RNA-binding protein Nrd1): nrd1+ (wild_type, Overexpression, transcript expression level) PMID:9671458
- ssp1 (calcium/calmodulin-dependent (CaMKK) protein kinase Ssp1): ssp1-837 (partial_amino_acid_deletion, Not assayed or wild type, quantitative PCR) PMID:25411338
- sds23 (protein sds23): sds23delta (deletion, quantitative PCR) PMID:25411338
- pho7 (transcription factor Pho1): pho7delta (deletion, transcript expression level) PMID:23231582
- rst2 (DNA-binding transcription factor, glucose starvation sensing, Rst2): rst2delta (deletion, transcript expression level) PMID:11739717; rst2delta (deletion, transcript expression level) PMID:28934464
- ssp2 (AMP-activated serine/threonine-protein kinase catalytic subunit Ssp2): ssp2delta (deletion, transcript expression level) PMID:22140232
- spt8 (SAGA complex subunit Spt8): spt8delta (deletion, transcript expression level) PMID:19056896
